CUX2 (cut like homeobox 2)
Homo sapiens, ChEA3 tissue library, all tissues

Content: genes co-expressed with the factor in samples of this tissue

Co-expressed genes (300):
VIP, SYT16, RP11-87O11.1, SUCO, CCSAP, MPPED1, UNC79, GRM5, TCF4, ARPP21, OR7E7P, CSRNP3, PLXNA4, SH3GL2, SRRM4, MYT1L, POU3F2, SV2A, DPP10, GRIN2B, ZBTB18, RP11-212F11.1, MN1, KIAA1549, PTPRD,
CAMK2N1, TOX3, PBX1, AP3B2, ADCY1, SATB2, NCAM1, RP11-722G7.1, ADAM23, NSG2, ENC1, ANK2, CDK5R1, ANKS1B, DCX, RUNX1T1, KCNQ2, KALRN, KIF3C, LRRC3B, MAPK8IP2, STMN1, SNAP91, C14orf132, MAGEE1,
JPH4, RTN1, USP34, RBFOX1, GPR52, CHL1, SEPTIN3, NRXN1, DCLK1, DLGAP1, KIF21A, CHD5, RP11-767L7.1, RSF1, NDC80, SCN2A, PTPRO, CTNND2, KIDINS220, DOK6, MAPT, PPFIA2, MAP2, GRIK2, RAB6B,
ADGRB2, DLG2, SCAMP5, ATP8A2P3, ZNF704, PDZD4, RIMS3, NELL2, GABBR1, C11orf87, UNC13A, SYT1, FUT9, CPEB3, MEF2C, B3GAT1, RP3-403A15.5, RP11-115C21.4, STMN2, CADM2, CASP8AP2, TAFA1, UBE2QL1, RP3-399J4.4, GRIA3,
ADGRL3, LMO3, EPHA5, GNAO1, SLC6A1, CAMKV, NPTXR, STOX2, SORCS3, SMIM13, ELAVL2, CLIP3, PRRT2, FAT3, MARK1, TSPAN5, FAM163B, CHRM1, BASP1, BRSK2, FBXL16, DLG4, TMOD2, ANKRD20A17P, TSBP1,
YWHAG, CAMK2A, CTNNA2, PPP2R2C, CADM3, RPL30P13, CSMD2, RP11-351O1.4, SHC3, SLC44A5, KIF1A, MAP1B, CELF2, ATP2B2, KIF5A, SCD5, ELAVL4, LARGE1, SLC8A2, RBFOX2, SLC12A5, NYAP1, AC159540.14, OLFM1, BSN,
MCHR2, NBEA, NRXN2, MAPK8IP1, NR2F1, LRRN2, POU3F3, RAB2B, PHF24, RP11-611L7.2, KIF21B, CCDC88A, CACNG7, LRRTM2, KCNJ4, SLC17A7, UBE2FP3, SYP, TMEM151B, CRMP1, MAP6, SULT4A1, ZNF292, TAFA5, SBK1,
DPYSL2, SCN3A, NTM, NREP, TIAM2, RUNDC3A, NOS1AP, CLASP2, PSD, WNK2, RAB3A, BMPR1AP2, FAM131B, RAB3C, KIAA1549L, CNR1, GRIN1, DOCK3, NMNAT2, PCNPP1, SOX4, SYT7, AUTS2, NGEF, DLGAP2,
DISP2, SCN3B, BRSK1, ATP1A3, CEP170, PCDHGC5, TRIM2, ASXL3, CDK5R2, GABBR2, SLC22A23, SCN2B, ABAT, SEPTIN5, CPNE6, HPCA, PCLO, RPH3A, SYN2, CELF3, BHLHE22, TENM4, UNC5A, ARNT2, DPY19L1P2,
TACR3, RSPRY1, SRCIN1, ZEB2, INPP5F, HPCAL4, MGAT5B, ANKRD36, RUFY3, AC009948.7, DPYSL3, CLVS2, SLC6A17, NCS1, CEP290, CH17-39B16.1, DPF1, CHRM3, ADGRL1, DIP2C, NCDN, SPPL3, SHISA7, KCNJ9, APLP1,
JPH3, MGAT3, CACNG3, ARHGAP21, C2CD4C, FRMD4A, XPR1, SRGAP3, APBA1, CACNA1G, PACSIN1, SYT11, NRGN, ZNF462, RPL23AP32, CASKIN1, MARCKSL1, CLSTN3, ATCAY, GNG3, DNM1, CCT6B, PNMA8B, STX1B, KCND3,
CA11, SYN1, SLC22A17, PHACTR3, GUCY1A2, FAM168A, SGIP1, ATP9A, CADPS, PHYHIP, SLITRK5, KCNQ3, CTIF, ADRA2A, ATP2B3, AGAP1, GRIA1, KIF3A, KIF26B, LSAMP, CLLU1, CHRNA4, ESF1, FAIM2, SYT4
